Spirochetes disease
Homo sapiens, Enrichr library Rare Diseases AutoRIF ARCHS4 Predictions

Set type: genes associated with a disease
Resource: https://amp.pharm.mssm.edu/geneshot/

Genes (200):
HSD17B6 TNFRSF1B ITIH4 APOBR GRN NFKB2 OASL IL27 CEBPB IL10RA CCR1 LITAF TNFAIP2 TYMP AOAH LAP3 ARAP1 UNC93B1 ORM2 PIK3R5 CD14 IRAK2 MPEG1 EHD1 C1QA
C5AR1 NCF2 SLC2A6 APOA5 PIM3 DPYS CTSB HELZ2 IL6R LAPTM5 RHOG BCL3 HLA-A LILRB4 STAT6 GRAMD1A SRC RXRA IL1RN MOB3C IRF5 EFHD2 MYO9B MAT1A LILRB1
NPL IL13RA1 SOD2 CSF1R CYBB SLC43A2 SLC2A2 CASP5 SIGLEC9 MSC STX11 CYP2C9 SOCS3 SIGLEC1 CTSZ C8B ITGAX PSAP C4BPA GRINA SECTM1 XXBAC-BPG116M5.17 SDS TICAM1 STK40
PLEKHO1 LGALS9 MAN2B1 TYROBP APOC1 ADORA2A CCRL2 TLR2 HP PRKCD C2 THEMIS2 SLC15A3 HPX LILRB5 SQOR STXBP2 PARP12 CFB OSCAR AP5B1 CD163 TOM1 FLVCR2 CD4
PLEKHO2 DHX58 LYN PLAUR TLR8 OGFR CXCL3 NOD2 ELF4 ARRB2 IFI30 LACTB PILRA CXCL16 MGAT1 ELL LILRB2 CD68 AGXT FURIN FCER1G RP5-966M1.6 FCGRT NINJ1 AMPD3
CTSS C8A GBP2 RAB20 AQP9 TMBIM1 CFHR5 F9 ORM1 CYP2E1 KCNQ1 TMEM127 NFKBIE LILRB3 MX2 ACSL1 CPB2 STAB1 CTSH SIRPA CD40 TRAF1 SLAMF7 RNF19B SPHK1
HCK PARP10 CFHR2 CD274 FTL CYP2C8 ZC3H12A ARHGEF11 IER3 C1QC C3AR1 CYP27A1 IL1B PPP1R18 TRIM25 ITIH1 RELB PAH ARG1 MAPKAPK2 PIK3AP1 SLC22A1 NUCB1 SPI1 APOL3
VASP MBL2 SBNO2 TCIRG1 MMP19 ICAM1 ADGRE2 TNIP1 TNFRSF14 TAP1 ADA2 CHST15 MTND4P20 PTAFR ACSM5 GPR84 NADK GAA CREG1 IFNGR2 NFKB1 PFKFB3 LRG1 CCR5 EMILIN2
